signal recognition particle binding
Xenopus laevis, Gene Ontology annotations

Binding to a signal recognition particle.

Identifier: GO:0005047
Parent terms: is a ribonucleoprotein complex binding
Aspect: molecular function
Evidence codes: IEA electronic annotation

Genes annotated directly (3):
- srp68.L (signal recognition particle 68kDa L homeolog): enables, IEA
- srp68.S (signal recognition particle 68kDa S homeolog): enables, IEA
- srpra.L (SRP receptor subunit alpha L homeolog): enables, IEA
